Set: response to alkaloid
Species: Homo sapiens
Database: Harmonizome dataset GO Biological Process Annotations 2023
Description: Any process that results in a change in state or activity of a cell or an organism (in terms of movement, secretion, enzyme production, gene expression, etc.) as a result of an alkaloid stimulus. Alkaloids are a large group of nitrogenous substances found in naturally in plants, many of which have extracts that are pharmacologically active. (Gene Ontology, GO_0043279)
Link: http://amigo.geneontology.org/amigo/term/GO_0043279
Set type: biological process
Association: gene-biological process associations from curated gene annotations
Measurement: association by literature curation

Genes (7):
- CHRNB2 (cholinergic receptor nicotinic beta 2 subunit)
- DRD2 (dopamine receptor D2)
- DRD3 (dopamine receptor D3)
- HTR1B (5-hydroxytryptamine receptor 1B)
- RYR1 (ryanodine receptor 1)
- RYR2 (ryanodine receptor 2)
- TRPV1 (transient receptor potential cation channel subfamily V member 1)
